Organism: Homo sapiens
Source: Harmonizome dataset Pathway Commons Protein-Protein Interactions
Set type: interacting protein
Association: protein-protein associations from low-throughput or high-throughput protein-protein interaction data
Measurement: association by data aggregation

Genes (530):
UBA52, EIF3D, FGFBP1, RBBP4, C1QBP, DHX16, DDX56, RPL7A, EEF1G, PTRH2, CIRBP, ESF1, APP, SERBP1, PES1, DDX47, HNRNPL, RBM14, FUBP3, DDX27, SF3B3, DNAJC9, TUBA4A, ZC3H4, LSM3,
CHTF18, HNRNPH1, SNRPE, AIMP2, EIF3K, DARS2, MCM3, NPM1, RBM39, LRRC59, NOP9, POLR2I, SOX15, RPS12, SLC25A3, GRWD1, SREK1, MARS1, YTHDF3, SLIRP, COL17A1, BUD23, ID2, SRSF3, RBM3,
RPL32, RPS29, RBM19, CHLSN, NOP53, PRPF19, CAPRIN1, RPL17, MATR3, RPL38, HDLBP, SNRPD2, XRCC5, RBM42, KHSRP, CNBP, RRS1, ATP5PD, CCDC86, SRP14, AKAP1, MPG, MRPS18C, IGSF8, ZFR,
LDHA, MRPS28, ACOT9, NOP14, TARDBP, TMPO, TDRD5, SF3B2, U2AF1, POLR2H, DDX50, POLD1, TJP1, RPL18, E2F1, PKP3, RPL7, MARK2, ME2, EEF1D, RPS2, LARP4, CPSF1, TSR1, RTCB,
MTFMT, CKAP5, RPS13, RTCA, PUS1, HNRNPA0, RECQL, RFC4, GTPBP10, RBM17, SMARCC1, DRG1, SRSF1, TOP1, KARS1, ILF2, TPR, RPS6, EIF2S3, SNU13, HADHA, XRCC6, RPL35, RPS3, SART1,
IARS1, AKAP8, DDRGK1, POP1, NAT10, KHDRBS1, HADHB, CPSF7, PRPF6, EIF3I, STING1, PLOD3, DAP3, HSPA9, H1-2, STRAP, CSTF3, H1-4, PSPC1, SEPTIN2, H1-1, BRCA1, TECR, CSDE1, FASTKD2,
LARP1, RPL27A, SFPQ, CELF1, PHF5A, G3BP2, PTCD3, ZCCHC8, GVINP1, CTNND1, ALYREF, BCAS2, H1-5, SNRPD3, SF3A2, EWSR1, CSTF1, CCDC88C, TSLIG3B, PNPLA6, ID1, THBS1, SF3B5, SEPTIN9, RPL5,
HNRNPF, CSTF2, POLR2C, PLK1, CSNK2A1, AIFM1, THRAP3, MRPS11, SF3A3, HNRNPH3, EEF1B2, MICU1, RPS23, DAZAP1, RPN1, FAR1, MSH3, SRPRA, CCT8, NUCLEOLIN, POLR1A, MRPL48, POLR1G, RFC2, ATAD3A,
PLRG1, CAVIN3, ATP5F1D, SYNE1, DBR1, DHX15, RPS15A, GEMIN5, HNRNPU, MRPL9, CDC5L, DDX21, MRPS9, DDX5, DDX46, RPS9, MGME1, DDX3X, BUD31, TAF15, ZC3HAV1, PRPF8, NAA38, EIF3L, HTATSF1,
POLD3, SNRNP70, RBM27, MRPS16, EIF3C, POLR2A, RTRAF, SHMT2, AHNAK, MCM5, RPL24, SNRNP200, RPLP2, ELAVL1, IGF2BP3, MRPS23, SNRPB2, CCT6A, POLR1C, RPL15, ATP5PB, RARS1, IMPDH2, API5, TBK1,
RPL23A, RPS14, CAVIN1, TFAM, EIF3F, RPS28, RARS2, TP53BP1, HNRNPM, RPS17, UFL1, TRIM28, BANF1, NOP56, EXOSC6, CRYBG1, RPL31, RPL36A, FXR1, NONO, NELFE, DHX9, IGF2BP2, RPA1, LAD1,
RPS11, DDX17, PARP1, SLC1A3, PLEC, SF3A1, RPS4X, SRPRB, AGBL1, FAM120A, RPL26L1, LSM2, LSM6, HACD3, HSPA8, SNRPA1, RBMX, RPL23, EIF4G1, HNRNPUL2, SRSF11, RB1, DDB2, UTP3, RPS25,
AUH, HNRNPK, DDX6, SET, ATP5F1C, MRM1, POLR2E, SNRPC, HSD17B4, TMEM109, RPS10, RPS27, DDX54, ERH, TUFM, EEF1E1, RPS15, POLR2D, ZC3H11A, MTDH, EIF3B, TRMT6, RPS8, PABPN1, CCT7,
SEPTIN7, RRP12, TCP1, FMR1, S100A10, RPL26, RANBP2, PCBP2, FBL, RPL22, RPL3, MRPS31, HSPA1B, RPL21, HNRNPC, MRPS7, SRSF2, FUBP1, KPNA2, MRPS27, SLTM, RBM15, H1-0, RFC1, RBM26,
TRMT61A, CDK2AP1, ASPH, PTBP1, U2SURP, EIF4H, EXOSC5, NCAPD3, TFB2M, XRN2, CCT5, RPL27, MDM2, ICAM1, RPL19, SUMO2, RPSA, UBC, RPL6, MRPL11, SRSF5, PCBP1, PNO1, RPL10, NUSAP1,
PUF60, IRF3, EIF3M, SLC3A2, SF3B1, H1-10, DARS1, SF3B4, TP53, PTBP3, SRSF6, RPS3A, H1-3, PABPC1, NOTCH1, RPS26, NSD2, RPL4, PRMT1, COLGALT1, HNRNPA1, NOP16, SGPL1, LSM7, SAFB2,
HNRNPA2B1, KCTD12, GTF3C1, POLR3C, EIF3G, PRKDC, NOLC1, LARS1, RPP38, RSL1D1, MRPS34, LIG3, RPS18, EIF4B, EFTUD2, AIMP1, DIS3, SSBP1, ANXA2, USP7, AR, USP39, PYCR3, FUS, CPSF2,
NSUN2, SYNCRIP, EHHADH, PRPF31, CPSF6, GTF2I, PPP1CA, USP10, ZFP91, CHERP, POLDIP3, DDX1, YARS2, RPA2, MAP4, SPATS2L, QARS, NOC3L, CPT1A, HNRNPA3, MRPL12, MED1, SNRPD1, LRPPRC, UTP14A,
DKC1, G3BP1, TRMT112, HNRNPD, CCAR1, MCM4, SRSF7, NOA1, PRPF3, MRPS35, PRPF4, TRIM29, TMEM214, CDC42, SUPT5H, PPP1R10, DDOST, U2AF2, POLR2B, CCT4, MSH2, RPS24, LDHB, HNRNPR, DDX23,
EIF3E, C19orf53, TUBB, POLR3A, EIF3A, MRPS18B, MRPS2, NELFB, PRRC2C, HNRNPDL, IMP3, DPY30, DDB1, TIAL1, BYSL, PPIG, CHCHD1, HNRNPAB, RPL8, MTREX, RPLP1, GNL3, CKAP4, DDX18, TRIM25,
HMGB2, SND1, SUB1, SRSF4, HPSE, PPIL4, EXOSC4, EIF3H, EMG1, NUDT21, H4C6, MOGS, IQGAP1, EIF2S1, ZC3H15, CCT3, MRPS14, KPNB1, RPS7, ACLY, MYBBP1A, CCT2, TOX4, MTHFD1, ID3,
ILF3, EPRS1, SRP9, SP1, ZCCHC3

Set: IFI16
interferon, gamma-inducible protein 16. This gene encodes a member of the HIN-200 (hematopoietic interferon-inducible nuclear antigens with 200 amino acid repeats) family of cytokines. The encoded protein contains domains involved in DNA binding, transcriptional regulation, and protein-protein interactions. The protein localizes to the nucleoplasm and nucleoli, and interacts with p53 and retinoblastoma-1. It modulates p53 function, and inhibits cell growth in the Ras/Raf signaling pathway. Alternatively spliced transcript variants encoding different isoforms have been found for this gene. [provided by RefSeq, Apr 2011] (NCBI Entrez Gene Database, 3428)
Link: http://www.ncbi.nlm.nih.gov/gene/3428
